microRNA set: circPRKCI
Species: Homo sapiens
Database: miEAA, NPInter mature

microRNAs (2):
hsa-miR-545-3p, hsa-miR-589-3p
